24S-hydroxycholesterol 7-alpha-hydroxylase activity
Mus musculus, Gene Ontology annotations

Catalysis of the reaction: (24S)-hydroxycholesterol + O2 + reduced [NADPH-hemoprotein reductase] = (24S)-7alpha-dihydroxycholesterol + H+ + H2O + oxidized [NADPH-hemoprotein reductase].

Identifier: GO:0033782
Parent terms: is a steroid 7-alpha-hydroxylase activity; is a oxidoreductase activity, acting on paired donors, with incorporation or reduction of molecular oxygen, reduced flavin or flavoprotein as one donor, and incorporation of one atom of oxygen
Aspect: molecular function
Evidence codes: EXP inferred from experiment; IEA electronic annotation; ISO sequence orthology; ISS sequence or structural similarity

Genes annotated directly (3):
- Cyp7b1 (cytochrome P450, family 7, subfamily b, polypeptide 1): enables, EXP PMID:11067870; IEA
- Cyp39a1 (cytochrome P450, family 39, subfamily a, polypeptide 1): enables, EXP PMID:10748047; IEA; ISO
- Cyp7a1 (cytochrome P450, family 7, subfamily a, polypeptide 1): enables, IEA; ISS; ISO
